GO term: dihydrolipoyllysine-residue succinyltransferase activity
Species: Candidozyma auris
Database: Gene Ontology annotations
Description: Catalysis of the reaction: N(6)-[(R)-dihydrolipoyl]-L-lysyl-[2-oxoglutarate dehydrogenase complex component E2] + succinyl-CoA = N(6)-[(R)-S(8)-succinyldihydrolipoyl]-L-lysyl-[2-oxoglutarate dehydrogenase complex component E2] + CoA.
Identifier: GO:0004149
Synonyms: dihydrolipoamide S-succinyltransferase activity
Parent terms: is a S-succinyltransferase activity; is a catalytic activity, acting on a protein
Aspect: molecular function
Evidence codes: IEA electronic annotation

Genes annotated directly (2):
- B9J08_000469: enables, IEA
- CJI97_000469: enables, IEA
